# GOLGA2B

Organism: Homo sapiens
Source: miEAA, NPInter precursor

microRNAs (2):
hsa-mir-98, hsa-mir-29c
